GO term: positive regulation of lysosomal protein catabolic process
Species: Bos taurus
Database: Gene Ontology annotations
Description: Any process that activates or increases the frequency, rate or extent of lysosomal protein catabolic process.
Identifier: GO:1905167
Synonyms: positive regulation of cellular protein breakdown in lysosome; positive regulation of cellular protein catabolic process in lysosome; positive regulation of cellular protein catabolism in lysosome; positive regulation of cellular protein degradation in lysosome; positive regulation of lysosomal protein catabolism; positive regulation of lysosomal protein degradation
Parent terms: is a positive regulation of protein catabolic process in the vacuole; is a regulation of lysosomal protein catabolic process
Regulates: positively regulates lysosomal protein catabolic process
Aspect: biological process
Evidence codes: IEA electronic annotation

Genes annotated directly: involved in, IEA (4):
- LDLR (low density lipoprotein receptor)
- LRP1 (LDL receptor related protein 1)
- LAPTM5 (lysosomal protein transmembrane 5)
- MARCHF2 (membrane associated ring-CH-type finger 2)
